Organism: Homo sapiens
Source: ChEA3 tissue library, endocrine glands
Content: genes co-expressed with the factor in samples of this tissue

Co-expressed genes (300):
MMP10, ST8SIA2, KCNF1, MTNR1B, RP11-447E20.1, CCNA1, LCE1F, DAB1, ADAMTS14, IFNA13, EDNRA, C1orf94, AP000647.3, TAGLN3, CCL20, ASCL1, GAL, HS3ST5, CTD-2195M15.1, DHRS9, CCDC70, CCKAR, ADAM19, PCDHGC5, AKAP6,
LAMC2, SNCB, XDH, AP000619.5, CNGA3, CHRNA1, RALA, PRSS12, SPTSSB, IL36B, CNIH3, TNFSF18, LCE1C, CCL11, C5orf52, C6orf15, STC1, ENTPD3, KPRP, DRD2, IGKV1OR-2, AQP7P2, AREG, ANO4, SCEL,
TNFSF15, PLAU, GSX2, STEAP1, IL31, FOXG1, STMN2, LIPK, BTC, SPRY2, RP11-53M11.5, MMP8, CYB5R2, RGMB, DEFB4A, AKAP12, NPBWR1, SEC14L2, AQP7P1, OR5BA1P, PTPRU, ANXA2, AC093787.1, ITGA6, GALP,
XXBAC-BPG170G13.31, ATP12A, B3GALNT1, SPON1, CUBNP2, SEMA4B, MAP4K4, COX6CP13, SRPX2, TTC29, ANTXR2, KRT6B, MAMDC2, TACR1, ADAMTS1, PMCH, PXDN, PCDHGA12, KRTAP4-12, WNT2, DPYSL3, MATN3, CDK17, EPHX4, PITPNC1,
PNLIPRP3, F2RL1, NPTXR, MFAP5, PAGE3, RP11-15E1.6, TSPAN13, C2orf72, FP325317.1, CLGN, KRT6A, MMP2, DEFB4B, NT5E, DGAT2L6, IL36G, TMEM151B, AC092570.4, SPOCD1, PANX1, TGFBI, RP3-418A9.3, DUSP5, FBXO39, CXCL3,
CSF3, MT1L, KRT18P1, POC1B-GALNT4, P4HA2, PCDHGC3, SERPINB11, PDHA2, WLS, LARGE1, FBXL21P, ZNF736P9Y, LCE1E, IL1A, CCL7, MFGE8, PRSS3, ATOSB, PYGB, RP11-440D17.6, LUZP6, OR7E36P, FGF16, TGM4, ECE1,
TREM1, PML, ZNF469, NPS, CAPN6, TUBA1A, SALL4P7, LACC1, ADAMTS18, GJB2, SLC35C1, PRAMEF2, ZPLD1, CXCL6, CCDC177, MUC7, PAX7, CILP, LORICRIN, LRRC26, C6orf58, CORO2B, SOX3, SOX2, LCE3D,
ST8SIA4, IL37, CFTR, CALML6, RP11-466G12.2, PSAT1P3, IL1B, DRC10, RPL26P34, GYS1, SMIM3, TRGV5P, AZGP1, KLHL41, ANGPTL4, RP13-122B23.9, MYL1, AC006987.4, JAM3, SSTR1, XIRP1, RHCG, PLEKHG5, STK39, KRT8P49,
ROPN1, RP11-114H23.3, PITX3, SPMIP10, GLDC, PROM1, TNFRSF8, INSC, CAV3, KERA, PRR27, SPOCK1, L1CAM, CSF2, ZP4, ELF5, MSL3, THBD, RP11-626A5.2, TCAP, AQP7P4, GPR39, BPIFB2, SCN7A, WFDC10B,
CRISP3, ENO2, MYH8, FURIN, MEGF10, APOA4, KRT23, CTD-2224J9.4, FGF1, DMBT1, SERPINB4, LGR5, ANKRD2, LINGO2, CAPNS2, AC012512.1, RP11-766F14.2, PERM1, MYL11, AC000041.8, PTX3, SPRED2, ATP2B4, BMS1P11, NTN1,
CTD-2355J17.2, PDE4D, APOA5, TRPC7, MYOZ2, GCNT1P4, JPH2, SOX10, ANKRD54P1, ITPRID1, GASK1A, HRCT1, ASB5, RP11-87N3.6, ACTA1, LOC100421166, RGCC, C8B, ANXA6, RP11-326A19.5, SERPINA9, CKM, APOBEC2, CAMK2N1, TRHDE,
ASPN, RP11-478C6.4, IER3, STEAP2, FST, RFPL4AP6, GAS1, SH3PXD2A, FXYD3, IL33, SMPX, RBM3, PTPN12, LMOD2, CXCL5, UBE2FP1, TNMD, ABRA, MYOM2, OR13Z1P, IL23A, CASQ2, ANKRD30BP3, PYGM, TMPRSS5

Transcription factor: SOX17 (SRY-box transcription factor 17)
